microRNA set: Eukaryotic Translation Elongation
Species: Homo sapiens
Database: miEAA, miRPathDB Reactome mature

microRNAs (34):
hsa-let-7a-5p hsa-miR-100-5p hsa-miR-1180-3p hsa-miR-1250-5p hsa-miR-125b-5p hsa-miR-1260b hsa-miR-1296-5p hsa-miR-149-5p hsa-miR-16-5p hsa-miR-186-5p hsa-miR-18a-3p hsa-miR-193b-3p hsa-miR-22-3p hsa-miR-31-5p hsa-miR-323b-5p hsa-miR-324-3p hsa-miR-331-3p hsa-miR-410-5p hsa-miR-423-3p hsa-miR-4433a-5p hsa-miR-4464 hsa-miR-4477a hsa-miR-4748 hsa-miR-484 hsa-miR-494-5p
hsa-miR-615-3p hsa-miR-652-3p hsa-miR-6717-5p hsa-miR-6828-3p hsa-miR-744-5p hsa-miR-766-3p hsa-miR-877-5p hsa-miR-92a-3p hsa-miR-99a-5p
